# EZH2 (enhancer of zeste 2 polycomb repressive complex 2 subunit) (part 8 of 9)

Organism: Homo sapiens
Source: GTRD 20.06
Method: at least one ChIP-seq meta-cluster of the factor in the promoter, -1000 to +100 bp from the transcription start site

Bound genes, continued:
NAA40, CDC73, RNU6-940P, PHOSPHO2, ENSG00000226803, ETV1, MIR219A1, TADA2A, RLF, AC092652.2, TRGV7, SLC11A1, JUNB, GBA3, AL031665.2, PYGO2, NDUFB2, DEFB123, AC007375.3, G0S2, RPL19P11, ENSG00000239524, GREP1, RGS17, GNG12,
CDK5, DHX29, ENSG00000244144, LOC124904778, GNL2, AC068385.1, ZNF792, ENSG00000229390, AP001476.2, PIK3R4, GIT1, TSSK3, RNU6-1176P, ENSG00000214999, ENSG00000214369, ENSG00000237879, ICE1, NSMCE3, CWC27, ENSG00000272916, FCRL3, FNBP4, RPL23AP37, GCC1, AFAP1L1,
TRIM26, CDC14B, CYMP, DYM, FXYD1, LINC00626, RNU7-13P, LOC105372969, RNF103-CHMP3, LYPD1, RPL23AP81, C6orf141, RPSAP3, ENSG00000232912, ENSG00000280331, F12, RPP38, ENSG00000254119, IGSF3, AC008115.3, CLU, GPI, EGR3, ENSG00000234551, TMEM178A,
ENSG00000277694, RNU6-607P, AL590483.1, CLOCK, AC120498.10, KDM1A, RN7SL553P, AC106870.1, PGAP4, STAU2, OR7E59P, ENSG00000235424, CELA3B, PRAC2, IL37, ME1, PDCD6IPP1, CAMK2A, LOC107984918, PTPN13, LINC00102, ENSG00000240197, LINC02111, LINC02747, AC008555.3,
ENSG00000259917, LOC124900341, ENSG00000213262, AC019130.1, MIR4669, AP000640.1, SRGAP3, THG1L, ENSG00000280734, ADORA2A-AS1, RNU5F-4P, TMEM184C, GABBR1, RN7SL275P, GASK1B-AS1, CDR2, APOBEC3G, LINC01591, LOC124902723, UBE3A, ENSG00000278684, AC093702.1, HAUS4, LINC02379, YBX3,
BIN1, AC107021.2, USPL1, AC025171.5, ENSG00000213301, AC103764.1, COX15, PRKAR2A-AS1, AC093627.7, LOC105369995, TNFSF12-TNFSF13, AL359649.1, SMG6, RNA5SP170, HLA-DPA1, ENSG00000248180, ENSG00000250103, POU6F1, RNA5SP50, SEC14L6, CSE1L-DT, AC114803.1, PACSIN1, LRRC3B, TRIM71,
ENSG00000229107, AC129915.3, FADS6, LINC02235, RNU6-268P, ENSG00000235040, EPB41L1, OR5V1, HROB, CNTN3, CACNA2D1, CRIP3, ENSG00000224688, AKR7L, KRT89P, AL160411.1, PRSS59P, ENSG00000269054, AC010266.2, HMGB1P36, LOC105372430, LOC105373696, TAB2, ENSG00000257408, PLEKHB1,
ENSG00000250244, SLC44A5, BAP1, RBBP5, ENSG00000213160, ENSG00000283005, LINC03041, EXOSC10, KIFC2, NUPR1, AL645608.7, STT3B, GPR156, PEG10, PDLIM1P3, ABCB10, AC015726.2, ENSG00000278130, MTCL1, LINC00856, EPHA4, CYB561A3, BX255923.1, AC135782.2, DBNDD2,
ENSG00000231536, COL4A4, MORF4L1, CCR2, RN7SKP94, OR7E111FP, INPP1, ENSG00000254417, FBXW11, ENSG00000253919, AC108751.4, ENSG00000276386, RHOG, PLEKHA2, GTF3C4, GPATCH2, EEF1A1P44, POFUT2, RPS2P30, KIF1C, ENSG00000178636, FAM76B, USP12, RBFA, LENG1,
LIAS, TRIM47, CCDC6, HAS1, ENSG00000260774, CAPN1, ENSG00000254938, TMEM14B, COX6B1P7, RNU6-495P, ENSG00000233492, SLC6A20, AC073046.1, CHMP3, AC062020.1, ENSG00000255916, WWP1, MRPS18C, FZD7, LINC01089, PPA1, ENSG00000271380, AC245100.6, RNA5SP80, LSR,
BMS1P4-AGAP5, DAZAP1, TBC1D5, ENSG00000223039, NFAT5, CLCF1, AC097639.1, ITGAE, SPTY2D1, AC022903.1, AC134312.1, AP001372.1, RNU6-536P, TCF15, CD24, GEMIN6, CHPT1, AL121901.1, ERCC4, FGD4, ATP5F1E, RN7SL703P, KCTD12, ENSG00000203804, HIVEP3,
RN7SL516P, MTF2, SEC31A, NIT2, STMN2, ATP5F1BP1, ZNF33B, RPL13P7, DESI1, FAM237B, FBXO4, FEM1B, VMA21, ZNF892, PRKCZ-DT, CYP26C1, IGKV2D-26, AC087239.1, LYZL2, MIR302D, RNU6-1211P, XPO1, TSNAXIP1, ZBED11, HNRNPA3P8,
CALB2, DCAF8-DT, METTL22, PGK1, ENSG00000279906, EIF3D, LINC01247, DIRAS2, PIK3CD, ATP1B1, ENSG00000250562, C10orf88, TMEM38A, ARHGEF26-AS1, CFAP36, BPTF, HOXA11-AS, MAP2K5-DT, ARMH4, AC018730.1, ZNF862, ENSG00000260992, ENSG00000227352, DNAAF3, AP3S1,
RN7SL392P, PPOX, ENSG00000234004, ATN1, AL392083.1, MED22, DPF1, SP6, NRM, ENSG00000281937, ENSG00000247570, CZIB-DT, GPR141, GPX3, MROH3P, OTUD7B, ENPP3, CHST4, SLC6A16, FHL1P1, ACTA2, PANK4, ENSG00000224467, CNKSR1, LINC01800,
AL049836.2, MIR4797, YEATS4, CDH22, AF121898.1, H3P13, ENSG00000237000, XPNPEP1, ENSG00000225333, KLK6, PAAF1, LAIR2, ENSG00000271569, ENSG00000259251, KIF19, ENSG00000267662, OXT, DMD, TIMCC, PRCD, PLXDC2, SELL, ENSG00000227078, CEP112, SH3RF1,
OXA1L-DT, PPP1R12A, ENSG00000260007, RNU1-154P, CLRN1, ZSCAN12, UNC5D, SOCS1, GNAO1-DT, AP000721.2, NTSR1, TGFA-IT1, TRGV11, ZNF668, ENSG00000254979, TSNARE1, TEX26, KBTBD2, CRYGEP, CLEC4M, LINC01779, AL138900.2, ENSG00000273291, CALHM6, ENSG00000257198,
LURAP1L, OTUD6B, C10orf67-AS1, FOSL2-AS1, NFKBIB, ENSG00000235214, AC034102.3, EXOG, HCG27, ALPI, CD47, GALR2, ENSG00000258556, BBS4, TRAV3, ENSG00000268061, IFT81, ENSG00000256951, BOK, ENSG00000270359, C8G, GAK, RPL15P16, SMPD2, ENSG00000249763,
BRF2, SCGB3A2, ENSG00000250508, LOC124902609, MRFAP1, HNRNPAB, FZD10, CPNE8, SLC6A8, RPS11P2, DUSP6, ENSG00000231069, AL357127.1, TSPAN4, LRRC8D, UTF1, CEP72, SMARCAD1, ITSN1, ENSG00000276427, AC068599.1, C4orf51, AC093283.1, ENSG00000227835, TXNDC11,
MTND4P22, NQO1-DT, ANKRD34C, SCPPPQ1, ACTR5, MEPCE, ENSG00000237285, AFF2, LOC124907998, ENSG00000232059, RPS15AP17, RNU6-895P, FOXN3-AS1, DYNC2I1, AL356740.3, LAYN, S100A2, LINC01770, ENSG00000278966, SLC27A1, ZNF227, H2BC15, UBE2I, FOXI2, LINC01502,
MPLKIP, CYGB, ENSG00000242411, TRBV6-6, MICOS10-DT, HTD2, RAB35, MIR933, GALT, TXNDC17, INTS3, AC239800.2, LNCPRESS1, AC026950.2, WDR91, AIPL1, DRC7, KATNIP, PRIMPOL, LINC02352, GSTT4, FGF5, COL1A2, ZDHHC23, RPL23AP16,
PLA2G4E-AS1, ARHGAP26, LRRC32, ARSJ, B3GNTL1P1, URGCP-MRPS24, MIR3612, GPAM, AC015795.1, DMBT1L1, ENSG00000251569, RAB11FIP5, RBM17, RNU6-300P, ALG3P1, ENSG00000249057, AC009055.2, HSPB2-C11orf52, CISD3, SIX2, FGR, CIROZ, ENSG00000283151, SLC39A14, UBE2WP1,
ENSG00000251405, MYH9, PEX19, MIR551A, RPL23AP92, DTWD1P1, USP18, ENSG00000279128, OXCT2P1, AC040963.1, JRK, ENSG00000272762, PEBP4-AS1, ENSG00000218682, HSD17B1-AS1, CNIH2, EDRF1, ATP1A1-AS1, DMKN, ENSG00000279992, PRLR, ENSG00000243024, EPB41, HGF, COA1,
GALNT5, ZMYM6, FBXO34-AS1, TECR, MYPN, STK11, ENSG00000249149, MIR548AY, CALB1, ENSG00000268754, TMEM274P, HNRNPH3, MT-TW, RPL31P23, MIR1245A, ENSG00000250900, RPL26P6, MIR4520-2, CD70, AC005625.1, POMC, TMEM40, PTPN22, MIR4803, RNU6-553P,
MIR520D, VPS37C, HAO2, AL162727.1, MIR6809, AL117378.1, PEAK3, ANKRD37, FLJ16779, PITX1, MIR548O, SELENOF, BPHL, NUDT3, TYW5, CDPF1, AC073869.5, ENSG00000253330, MORC3, LOC124901220, PTEN, PRG3, SMARCAD1-DT, ZYG11A, ENSG00000267059,
BNC2-AS1, FCRL3-AS1, SAXO3, DELEC1, RSPH3, ENSG00000213383, ENSG00000267550, KRT1, CNN2P10, GRK6, TEX51, JMY, ENSG00000232887, KLF11, COL6A3, TEX50, ENSG00000278404, REEP3, PHF21A, NUDT15, RNU6-1122P, ENSG00000269188, ENSG00000236963, RERG-AS1, ADK,
MYCL, INTS5, AL162430.2, TLNRD1, LRRC36, FRAT2, ENSG00000236939, SPDL1, BCAS1, ENSG00000267389, INTS4P1, RPSAP27, ENSG00000250546, TUBA4B, MN1, DPP10-AS1, SLC6A7, MIR193A, DCAF11, FCER1A, ENSG00000261575, AC105384.1, RNU1-36P, AL035250.2, B3GALT6,
ENSG00000237499, AL161785.3, SACK1F, DEFA9P, LEMD1-DT, FOXP2, PRR15, ENSG00000279137, SYK, NEK1, OSBPL6, FCRL4, SNED1, CDH26, ICAM1, ENSG00000234496, ENOSF1, TTC32, CRX, SPINDOC, NDUFS7, AL031123.2, RNU6-1095P, PLAAT3, ENSG00000151067,
TMEM125, ACVR2B-AS1, MIR3123, SNAI1, ENSG00000231138, CRYZL2P-SEC16B, SSPN, MUC15, RBMS3-AS2, FABP5P3, RP1, MTCO1P40, ENSG00000240404, RILPL1, DOCK8, LY6E, DVL3, LOC101927608, GLS2, ENSG00000236847, PAX6, MIR4638, MAP7, NAA50, CCDC50,
ABCC9, RNU6-990P, EIF3KP3, DRG2, SLC12A8, ENSG00000271048, ZSCAN26, ENSG00000237126, ADGRA2, CTSS, CSDE1, OR2M4, TULP3, HS3ST4, AC128707.1, ENSG00000264289, EMP2, LRRC37A17P, RHBG, ENSG00000216378, EEF1A1, RN7SKP73, CHRNA7, ENSG00000231584, AC092944.1,
LINC01082, ENSG00000264029, ENSG00000232713, PARL, RPL19, TRGV10, WNT2, LOC124900423, CACNA2D1-AS1, ZNF101P2, DRC10, LINC02620, LINC02174, RNU6-424P, ENSG00000158169, ENSG00000257477, RN7SL107P, LINC02106, RAX, RNA5SP147, ENSG00000270354, CCKBR, NXPE3, AL359091.3, ENSG00000278822,
CYP2W1, ZNF691-DT, ENSG00000253125, ENSG00000273066, ENSG00000280009, AC064805.1, SLC6A11, ENSG00000236030, TBL1XR1, KDM3A, ENSG00000259990, AC067747.1, SMAP1, ARHGEF17-AS1, GOLGA7B-DT, LINC01830, DAB1-AS1, NFKB2, MIR186, RNU1-44P, VN1R20P, MSANTD2, LINC01809, PPIF, ENSG00000231711,
PDE4D-AS1, MYCBP, IFT80, ENSG00000268279, AC116025.2, RNU6ATAC16P, FGF13, APLP1, ERGIC1, KRTAP5-10, KCTD5, AC108449.1, LOC100288637, SMIM11P2, RNF215, PRR3, LHX4, KLK14, TNRC6B, POMT2, CT45A1, ABCD1, UGT2A1, TRBV13, RNF167,
DEFB122, MTND6P15, LINC01404, AC011369.1, CABP1, EPHX2, PPIAP10, LIPH, ADGRE1, POGLUT1, HRAS, AIFM3, H4C13, RPL19P13, INCENP, ENSG00000224839, AC011518.1, BCAT1, AC018685.1, DPYSL5, DDX56, RPL6P19, ADGRB2, MSX2, NUAK2,
CLEC4D, FRG1CP, ENSG00000249740, CKMT2, AC084864.1, IHO1, PRKACA, LOC105371734, SLC10A7, AC002470.1, IQCF5, ATXN1, GREM2, POP1, CCL16, STRN, EXOSC4, ZNF771, BHLHE41, TGOLN2, GSE1-AS1, ENSG00000249881, ZMYND15, PTH2R, TEAD4,
C1QTNF1, ENSG00000232387, RNU6-556P, LINC01366, ALG5, AC100786.2, ZNF76, AL139420.2, KLB, ARHGEF12, NDUFB3, CLPTM1LP1, NCALD, MIR670, AL034428.1, IGSF1, STOX2, RNASE11, SDR39U1, KMT2E, PALD1, MRAP2, ROMO1, AC245452.5, PCDHAC1,
ENSG00000279283, CFAP97D1, PLPPR5-AS1, ABCA17P, SFTA2, ZFAT, ENSG00000251187, GPR50, TMEM141, OVGP1, ENSG00000231544, MCF2L2P1, ENSG00000229358, EBF3, ENSG00000197364, ENSG00000280188, ZNF114, OR5BL1P, ITPRID1, ANGPT4, CRABP1, MIR138-1, DACH1, AC144833.1, MARK3,
PNMA3, NGDN, RPL7P20, MAGEA11, ENSG00000226067, RTF1, AZGP1, SLC30A6-DT, LINC02480, AL162574.1, ALKBH4, ENSG00000254145, SSX2IP, CNTN5, UNC5B, WDR26, RNF145, RN7SKP225, KIF25, AC147067.2, METTL13, AC063926.1, PNMA8B, PGCKA1, IL10RA,
AC007278.1, ZNF699, ENSG00000257389, LINC01209, TCF21, THBD, NKX2-6, COQ2, RPL6P12, ENSG00000278072, PEX10, NIPSNAP3B, CABYR, DLG3, CTTNBP2NL, MTA3, AMER3, ENSG00000251550, KRT18, SCARNA3, SPRY1, SPHK1, ENSG00000249830, AC117386.1, CELF5,
ARHGAP11B-DT, SYT9, MRC1, AL590408.1, ALG1, LOC124905268, LOLI1, SPMAP2, ENSG00000226041, ENSG00000236255, RELA, AC091271.1, FBXL16, ENSG00000279842, PRKG2, EFCAB12, TCHP, ENSG00000232600, GAL, SACK1D, S100A14, ENSG00000279935, AL161747.2, AL365295.1, IHH,
SH3TC2, NUGGC, ACVR2A, RPL9P14, CDK8P1, BX255925.1, GDF7, TRNAU1AP, ZNF384, ENSG00000232135, RPL30P9, LANCL2, SOX8, AC007159.1, IKBKG, SSBP4, MYH10, AC006511.4, RNU6-411P, DMGDH, MIR7975, ENSG00000233440, ENSG00000273904, UPK1B, RAB19,
AL589990.1, ENSG00000235189, ZIC4, MIR4715, PRR5L, ENSG00000234626, LCE2A, TH2LCRR, AC096947.1, MIR1203, ENSG00000244561, ENSG00000270748, STMN1, TCEA3, INKA2, ENSG00000273129, PCDH15, PTGR1, SEC23IP, CACNA1G-AS1, RPS3AP19, AGFG1, NACC1, COL1A1, CERS5,
AC009309.1, DNAI2, FRMD6-AS1, CRIP1, ENSG00000227163, CHD9, TMEM132C, ZBTB20-AS3, PRSS29P, OPALIN, AL109807.1, MIR3649, ENSG00000280485, PCGF5, KRT13, SP140L, MIR196A2, LINC02754, ITGB7, CLDN3, ALYREF, GPRIN2, TRBJ2-4, LINC00272, RPS23P8,
PPP1R8P1, PRICKLE2-DT, SYPL1P1, LINC01567, AHCYP4, AL360012.1, AL161729.4, CIROP, HELZ2, CCDC110, SLC60A2P1, MTHFD2, LINC02633, IGF1, TMEM246-AS1, CCDC33, LOC124900220, PGR, ZNF383, TAFA5, ENSG00000250106, TMPRSS11D, MTND4P27, GPS1, SH3RF3,
DNAH7, GTF2I-AS1, RBKS, MIR6124, ENSG00000278144, NR2C2, HSPB3, EID2B, RPSAP54, MAT1A, AC009988.1, TRIM58, OXSR1, AGBL5-AS1, RNU6-1074P, NUF2, PARP2, ENSG00000270427, LCN8, KRT85, ENSG00000244062, CARHSP1, NPDC1, TSNAX-DISC1, C14orf93,
SH3BGR, ZDHHC5, HOXC-AS2, USP35, MYL7, LINC01271, MMP28, SCAMP4, PSD3, CD1D, CDC42EP5, SDHAP2, CFAP144, ENSG00000225138, LPAR1, BTNL8, AC006483.2, ENSG00000250129, AC026726.1, ENSG00000278911, ADH5P5, ENSG00000259370, ENSG00000213877, RTKN2, AC108868.1,
UBE2N, GET1, ENSG00000279908, KIAA1191P2, RNU7-105P, LINC01915, ENSG00000235510, ENSG00000224372, NMRAL2P, ARHGAP29-AS1, RNU6-1208P, HELLS, SLC18A1, ENSG00000265614, LOC101929457, ENSG00000188828, AC078795.3, ENSG00000228616, ENSG00000225811, NRXN2, WHR1, ENSG00000236437, LIMK2, GMPPA, AC013546.1,
RPL18AP6, TMEM190, XAF1, NFIB, ROSSALIND, FYB1, ENSG00000225904, RNF212B, SUPT16H, ENSG00000255485, KRT8P38, MYCN, RNU6-723P, AC079298.2, CHAMP1, SGMS1, C5AR1, PPP2R5CP, ANAPC11, JPH3, AC093904.1, LDHB, C1QTNF8, AC092807.2, IK,
MYF6, UGT2B28, TSPAN1, MIR1-1HG, MFSD11, UCA1, MLF2, HSPA9, TXNDC9, PTPRT, CEP192P1, AL138885.2, SNORA54, C1QL2, MIR95, SERPINE1, EPC1, SHC3, ENSG00000250448, HTT, ENSG00000227653, ZNF664, ENSG00000249522, ENSG00000249005, ENSG00000225579,
SIPA1L2, FAM133B, RNY4P17, PARP8, R3HDM4, FAM193B, SPACA6, ENSG00000237980, COL6A2, RNF128, ENSG00000231296, AL606970.2, BIRC6, ARHGAP42-AS1, RNU6-217P, FAM240A, ENSG00000235319, NDUFA7, LINC02925, ZNF629, BTK, SRSF1, ENSG00000273812, CKAP4, ENSG00000274170,
AC003988.1, ENSG00000236442, ENSG00000249741, RPGRIP1, GEMIN8, ENSG00000261303, ENSG00000259130, NSMCE4A, KLF7, ENSG00000229747, KCNG3, GCKR, CDH24, HLA-DPB1, WDR86, ENSG00000278863, AC021860.1, DCP1A, DHRS7, AL159153.1, PDK3, ZNF503-AS2, AC106894.1, CHKB, PRKAR2A,
METRNL, NLGN4X, RNA5SP116, LINC00622, TFEB, MRPS22, AC099684.3, MRPL39, CD101, TLE1, NADK, RAB32, LGALS1, NREPP1, ZNF503, THBS4, AGXT2, RPL3P2, UGT1A3, AC008115.1, SNX18, IFNAR1, ENSG00000231585, ENSG00000280083, PON1,
TMSB15A, A2ML1, HMBOX1, ENSG00000231362, TRBV10-2, IGFBP5, ENSG00000255111, IGLJ4, ENSG00000237687, WEE2-AS1, LRRC18, KPNA6, TBCK, ENSG00000279462, AC006450.1, NEMF, ENSG00000267336, AC004839.2, ZNF841, RNU6-1290P, AGR2, ENSG00000266036, CRIM1-DT, RIPOR2, ZNF782,
PAK1IP1, CFAP221, DNAJC25-GNG10, ENSG00000237249, ENSG00000260430, IKZF5, QTRT2, TIALD, LINC00607, PDXK, ENSG00000232815, NOC2L, DSP-AS1, LINC02828, RPH3AL-AS1, KREMEN2, AC113398.2, ENSG00000213872, PDGFRL, PIRAT1, ENSG00000260188, GNAI3, KCNT1, SRCAP, ENSG00000272502,
PIK3CA, DLX1, USP27X-DT, CRYZ, TSPAN18, KSR1, AC008972.1, FGFR2, AL355581.1, FAM131C2P, NIFKP4, PRRG4, HOXB9, KRT18P56, DENND2D, RNU7-52P, FTX, SPICE1, LOC124903750, FOXA1, LOC124902096, AC022726.2, ENSG00000279454, ENSG00000234350, SLC1A6,
ENSG00000276214, RETSAT, ENSG00000279380, TMEM126A, ENSG00000236822, RACK1, FAM8A1, ERBB3, AF131215.7, LOC442497, HNRNPDL, CBARP, LINC01426, TIGD7, IGLV1-36, LRBA-AS1, TRAV16, USP17L18, SIRPA, ARHGEF19-AS1, AL358452.1, MYOM1, FOXD3-AS1, DYNLT2B, ZSWIM7,
ENSG00000249290, LOC105376588, IL20RA, NCAM1, ARHGAP18, ZNF322, BARHL1, BICC1, ENSG00000233531, ENSG00000279437, RNU6-1288P, FOSL1, FOXE1, ENSG00000187536, UMPS, ZFP37, PTGS2, FYRD1, ENSG00000261130, KIF11, SORL1-AS1, RPLP0P7, ISM1, PPP4R2, FBXO42,
SPEM1, SLC51A, LRRC78P, ENSG00000245059, ENSG00000268790, ENSG00000255790, ZCCHC7, AP001007.2, STX1B, EDEM3, AC092941.2, PGAM2, ZNF696, AL162497.1, RN7SL261P, LRRC38, KLHDC7A, NUP50-DT, FAM120B, ALX3, ENSG00000225513, LOC388248, ENSG00000238224, PRXL2A, CCDC112,
AL118522.1, TMEM114, CACHD1, ENSG00000229671, ATP8B3, ENSG00000141979, AC107398.3, AC097491.1, ASH2LP3, ALPK2, ADAM30, MIR559, TUBGCP3, ENSG00000279673, CD81, ENSG00000239332, ENSG00000224331, AP1AR, SNX4, INTS12, CD300E, PTPRA, KCNK2, ENSG00000258036, UBA1,
PITPNC1, PAK1, SAP18, LOC107986768, AL445237.1, ENSG00000238287, BACE2, LRP3, ELMO2, TRIM64FP, MS4A15, LINC01753, EFCAB13, GP9, ENSG00000262302, UAP1, ZYXP1, MIR1471, PECAM1, ABLIM3, Z97353.2, CDK5R2, ENSG00000250038, LIMS1-AS1, ENSG00000254902,
HOMER1, ENSG00000236355, SLC44A2, CXXC5, RAD51D, MTCO3P17, ELMOD3, MIR657, KIF26B, GRHL1, snoZ196, SSTR4, ENSG00000230671, MIR1250, ANKRD53, ENSG00000229131, AC007879.1, LRATD2, MYO5BP2, ENSG00000275733, SETD1B, CDX4, ANKRD30BL, CCS, SNORC,
CNIH4, ENSG00000224611, MYBPHL, TAF11L14, LBX2-AS1, AC117490.2, TSN, LMNB1, ASB10, ENSG00000259132, MAST3, ENSG00000279604, ATP6V1B1, MIR9-1, CIMAP3, EVA1B, MIR208A, LOXHD1, QPCT, ENSG00000279392, HES3, ENSG00000225496, FTH1P25, ENSG00000251445, SLAMF9,
ZNF738, BABAM2, ENSG00000225806, ZFAND4, OTOP3, LINC02863, ENSG00000247049, OLR1, ENSG00000280220, ENSG00000231276, SCD5, KLHL24, PIP4K2B, RPL7AP14, RNU6-720P, RNU4ATAC9P, BBLN, AC246785.3, LRRC4, RPL6P2, ENSG00000271399, RNU1-43P, BAG1, KRT18P59, AP001626.1,
MFAP2, ENSG00000258973, ENSG00000271428, CRKL, MRGPRX1, CDKN2C, DLAT, CNNM3, LINC01797, ZBTB38, LOC100287808, ENSG00000250393, ENSG00000224128, MIR4493, LINC01465, MIR4730, FNDC11, AC034198.2, CLDN16, MIR378J, ENSG00000231799, GDI2, TCEAL2, TNFRSF25, KNCN,
ENSG00000242337, SERPINA9, FREM3, PLBD1-AS1, AC079354.2, LINC00237, LARGE2, ZNF608, ST7-OT4, ANKRD34B, ENSG00000226912, MIR4470, ENSG00000276418, RNVU1-23, STXBP1, ENSG00000249338, LINC00968, EFCC1, SLFN11, MIR217, PTPN4, ENSG00000213332, CLCA2, TTN, AC092162.2,
ENTPD7, FOXP1, MIR206, CYB561, PARP4, AL389889.1, LOC107985532, AP000290.1, RB1CC1, GUSBP1, ENO4, AC007405.2, ENSG00000203709, ARID1B, ENSG00000235930, FBLL1, ENSG00000226853, PRSS55, ENSG00000269978, FST, MIR1269A, RPS18P6, PPIC, LOC339298, SRL,
ANKRD17, KCNJ2, LINC02112, UBTFL6, RBM33, VWA5B1, ESRP1, AC006058.1, ENSG00000196205, Z99572.1, SERINC2, ADAM7-AS2, STK17B, MAP4K3-DT, RPL21P23, ENSG00000166984, RAI14, AC130371.2, ENSG00000248930, NR4A2, SLC35F5, AL354861.3, GBP6, IGKJ5, TADA2B,
C4orf17, SLC33A1, BX322234.2, MT-ND2, AC004882.2, COX18, ENSG00000179082, TTF1, FERD3L, MPHOSPH10, GTF2A1L, SYT12, LINC03050, KIAA0040, CUZD1, AC027682.4, NCR2, AC114808.1, NPAS4, DNAH11, CYP2U1-AS1, UNC50, NIFK, ENSG00000233213, TTC9,
PRRG3, MIR5580, DHX58, ALOX15, UBA6, UTS2, ALDH5A1, ZNF620, JMJD7-PLA2G4B, DCAF16, MUC20, TESK2, RAB34, PSMD14, CSPG4P13, SLC25A40, ENSG00000258776, MYLIP, ENSG00000264876, ENSG00000224761, LINC01667, TAMM41, ASS1, ENSG00000262670, GNRH1,
EPM2AIP1, LIN28A, ZNF219, MT1IP, ASF1B, RNU4-89P, HAS2, PLA2G2C, RPL23AP18, LINC00658, ENSG00000267409, MPDZ, AL355472.2, ENSG00000270846, ENSG00000237251, ZBTB20, ENSG00000225421, UBE2I-AS1, RNU2-63P, PPID, FLII, EHHADH-AS1, PDE7B, CRYBG2, PKNOX2-AS1,
TMEM128, RERG, DHX35, TMEM105, AP005273.1, ATAD3A, PDE8B, AMBP, DSCAM-AS1, ENSG00000260519, LOC100128770, KCNK13, ENSG00000239500, SNX25P1, AL020996.3, LINC00294, ENSG00000239408, SNORA41, CMTM3, RYR2, ENSG00000228801, IBTK, MOB4, FBXO38, R3HDML,
INO80, SIAH3, RNA5SP461, TRMT112P2, ENSG00000280266, FTOP1, ENSG00000254333, ZIC5, THRAP3P3, LRRC37A11P, KLK12, SHANK1, RAB33B-AS1, RTL5, GS1-204I12.4, PTP4A1, CXCL13, CFAP57, AC018814.1, PPP1R42, RNA5SP527, MYL6, ENSG00000250017, DZIP3, TRAJ1,
ENSG00000249017, PPP2R5B, CXXC4, SPR, TAF12, FAHD2A, EGFR, DOP1A, MARCHF6-DT, ENSG00000231622, PKP1, HLA-J, LOC107985789, ACY3, ENSG00000273484, RPL30P12, RBPMS, ACAP3, LGSN, FOLH1, RNVU1-6, RPS4XP5, SPRR2G, PPAN, ENSG00000282933,
ENSG00000277968, ENSG00000272660, LOC100422399, MIR3117, RNU6-636P, SLC25A23, ENSG00000250222, ENSG00000253563, PRELID1, RNU6-371P, SLC71A2, ITGA9, LOC124905349, AUH, RNU6-651P, CHSY1, RECQL4, INS-IGF2, RPL21P34, OR4E1, BCL2, MIR6888, RPL7AP42, CNPY1, CD33,
RN7SL470P, CCNO, APLF, GLRA3, CUL3, RN7SL638P, ENTPD3, AC093591.2, RNA5SP134, RNU6-1048P, AL109659.1, SNCAIP-AS3, ZFAND3, BRSK2, AC105105.4, LRP6, LINC03066, TRIM49D1, PCDH9, PTGES3L-AARSD1, LINC02025, AP1M2, ENSG00000261595, DEFB110, ABCA2,
C16orf89, ENSG00000239552, AL121672.3, RNF139, P3H1, ENSG00000231020, ENSG00000279472, SUSD4, AC105429.1, SYT3, MAFK, MIR5704, ZNF649-AS1, AC007603.1, ENSG00000223874, ACAT2, DUSP19, FAM162A, ENSG00000241367, SLA, RPL28P2, KCNIP4, ENSG00000233047, CADM1, NMRK1,
GTF3C5, PEAR1, ENSG00000254079, MIR4733, TNFSF14, SMPD3, ENSG00000225026, FTCD-AS1, AC092725.1, AC022382.1, RPL4P1, ENSG00000258399, HES7, ENSG00000239453, LAMB4, ENSG00000260469, CRPPA-AS1, PTGR3, FOCAD-AS1, ZNF12, AC104564.2, ENSG00000241439, NCSTN, CFAP99, MIR7153,
ZNF321P, ENSG00000249808, ST7-AS1, PHAF1, ENSG00000274884, SLC6A3, ENSG00000253244, ALG13, CBR3-AS1, LRRC31, AC022148.2, HSPA8P4, LINC01455, MIR5696, AHCTF1, LINC01703, CLPB, EFEMP1, MEF2C-AS1, AC022098.4, PREX2, RAB27A, CCDC86P2, PMCHL1, ENSG00000260282,
AC067750.1, PP12613, AC013726.1, ARHGEF1, SNORA73B, PHACTR2, SCNN1G, ST7-AS2, ENSG00000259347, RNU6-89P, APOD, LINC00922, ENSG00000233695, GAPVD1, UBR4, VPREB1, PRDM6-AS1, KRT18P48, CDCA7, AC008063.2, GAD1, SNTG1, KCNN4, PIM3, PSG5,
LINC03065, KRTAP9-9, RPS20, OR4D1, RPS2P8, RPL31P21, SWAP70, ZNF213-AS1, AC044849.1, TFAM, ENSG00000271105, PVT1, MIR6715A, PTGFRN, LOC100507562, TWIST2, LINC00028, ENSG00000282206, STK38L, EPO, ENSG00000251015, DNPEP, SP9, ENSG00000245322, TRGC1,
CEACAM3, TNNT3, ENSG00000279939, OR7E55P, PITRM1, ADAMTS7P1, ZNF544, NAALADL2-AS3, ZNF616, MRGPRX2, ENSG00000274922, PEX7, SBF1P2, LILRB5, CHADL, LAMP1, HRH3, TFDP2, ADARB2, KRT18P54, LOC389199, NR0B1, TTC1, TBC1D3P6, CATSPERG,
SULT1C4, AC092354.2, ENSG00000128438, AGBL5, FAM174B, STX7, TAPT1, RRAGC, ENSG00000272250, PXT1, HCRTR1, ENSG00000278667, AC007128.2, ENSG00000279450, LOC100505774, PSMG2, ENSG00000236658, DDI2, CTAGE13P, ENSG00000259910, HEY2-AS1, TMED7-TICAM2, AC244035.2, S100A1, HOXA-AS3,
AC023389.1, ENSG00000250387, CHP2, GABRE, MIR4790, KIAA1191, TRIM51FP, SMAP2, AC010198.1, AC110285.2, AC034238.2, RASA2, HTR7P1, ENOX1, AC079148.1, LOC101927237, CLCNKB, NCK1, ENSG00000279002, MIR638, SNORD114-1, AC008914.1, TIMP3, NPHS2, ENSG00000237451,
ENSG00000276309, PDE4DIP, CHURC1-FNTB, MIR2113HG, MIR3151, LAMTOR5-AS1, ENSG00000226014, ENSG00000272931, KCNIP2, R3HDM1, ENSG00000248145, PDZRN4, CPSF3, JARID2, MATN4, ZEB1, AC104237.1, ENSG00000180015, PCAT7, GLUD1P3, NDUFC1, ENSG00000224807, MT1H, RAB24, ZSWIM6,
ASPNAT, XRCC6, STRCP1, GSN, LINC03234, TNFSF13, EVC, ENSG00000259664, C9, TJP3, NRROS, AL031598.1, LINC03052, ENSG00000241985, SF3A3, AL139230.1, ZNF829, ENSG00000234690, MIR193B, UVRAG, RNU7-20P, COG7, RPL7AP47, SPRR5, CDH11,
RFC1, SLC18A2, FMO8P, MMD, ENSG00000279620, IFIT5, ENSG00000259609, DIO3OS, MT-ND3, CASK, SNORD97, ZDHHC2, LOC124900193, TM2D2, ECEL1, ENSG00000203706, ENSG00000275131, CCDC169, ENSG00000251074, NNT, ME2, RBP1, MIB1, TM2D1, NAALADL1,
NAPA, CHGB, ENSG00000279650, ENSG00000184220, DENND5B-AS1, TTC28, SLC2A5, HOXB2, NT5C1A, KBTBD11, AL356218.1, BBX, ENSG00000270767, RNU4-84P, PSME3, ADAMTS12, ENSG00000269921, AOPEP, NPPB, NIPBL, DDX3X, RNF126P1, AC139718.2, H2BC3, RNA5SP44,
TEX36-AS1, KCNB2, ASIC1, DOT1L, ENSG00000270739, RALB, AL136309.4, CTDSP2, EFTUD2, AC026688.2, NOL12, ENSG00000226564, GLT6D1, MAP3K21, OR6F1, AC092720.1, CCNF, EIF3G, ENSG00000225978, ENSG00000258658, AC010729.2, TMEM134, SLC8A2, ENSG00000271727, IMPG1,
PPCS, ASTILCS, AC008154.2, TIMM10, ENSG00000213999, RPL3, UBAP1L, ENSG00000255507, DPY19L2P5, VTRNA2-1, KCNK6, MIR1179, ERBB4, ENSG00000270513, TMCC1-DT, ENSG00000223349, IGKJ4, IGLC7, ADNP, ENSG00000233497, AC007126.1, RGS2, ENSG00000279601, ARHGAP45, MBNL3,
ENSG00000266120, ARHGEF5, TNNT1, OSTM1, AC015813.4, LOC100420658, CRAT, LOC124900406, BAHCC1, MIR618, DIS3L, ENSG00000269755, TNIP1, C19orf81, C2orf92, LOC100130268, CIDEC, TPH1, AIRIM, TRAJ18, AC022113.1, ENSG00000269622, MIR6728, AC008608.2, CA14,
TMEM200C, ENSG00000261672, PLEK, LMBR1, ENSG00000148362, SLC39A9, ENSG00000225914, SKOR1-AS1, ENSG00000231599, RNU7-95P, AC093277.1, ENSG00000228499, ENSG00000205018, LNCOC1, CMC2, ANKRD34A, PGAP6, ENSG00000273255, HSPE1, PRAMEF19, LINC02381, ENSG00000272367, HSD17B7, FADS2, DNAJC11,
PAFAH1B1, PGAP3, ABCG4, ENSG00000243832, CYP11A1, ENSG00000237121, ZNF195, ZNF80, ENSG00000145391, ENSG00000246100, BID, TBC1D9B, AC136475.3, GXYLT1P7, DIRAS1, RNU12, PES1P1, TTC33, ENSG00000252211, AL353732.1, ZAP70, MYOZ3, BMPR1A, CRISPLD2, ENSG00000235943,
ENSG00000224361, TYW2, DNAI1, MPHOSPH6, AC008687.2, AUNIP, CFAP54, MIR126, GTF2IRD1P1, CARS2, MTCO2P1, ENSG00000230170, GCAT, IL1R2, CELF4, RPL7AP31, CWF19L1, NPM1, UNC45A, RNA5SP120, CCN3, LINC01143, ENSG00000251685, BCAR3, DENND5A,
GADD45B, FCHSD2, PKP3, KRT4, ENSG00000244153, KRTAP5-1, RN7SKP205, HGD, OTULINL, ENSG00000271977, AC073133.1, LCT-AS1, ENSG00000230558, MTCO3P21, UFSP2, VPS4A, MARK2P11, PRRG1, TOM1L1, RNU2-49P, HMGCR, AC113192.1, XXYLT1-AS1, HYKK, HCG22,
LY6D, GMCL1, RHPN1-AS1, EPS8, LINC02739, LINC02040, UNC93B5, AVPR1A, CYBA, PHACTR4, LINC02744, ROBO1, ACKR3, AC020743.3, ENSG00000270435, IL4R, RNU6-612P, ENSG00000184055, ENSG00000272801, KCNC2, RWDD3-DT, AL671710.1, MIR4456, ENSG00000241257, AC007370.2,
FARP2, TSPAN10, ENSG00000276690, MXD3, MAP1A, RPS27AP1, WDR19, LOC105370947, AC006249.1, ENSG00000257404, IL23R, LDLRAD4-AS1, HNRNPF, ENSG00000272734, AC023669.1, B4GALT6, SMAD6, TTC24, RPSAP29, AL606534.1, ENSG00000277498, RNU6-187P, CNPY3, STIM1-AS1, KIAA2012,
KIRREL3-AS3, MFAP4, PAWR, ENSG00000272438, SNORD101, LOC107984851, CADM4, PPP1R13B-DT, CHD5, GGA3, ANKRD28, ENSG00000279084, ENSG00000250200, LRRC46, GRIK4, HAPLN4, ENSG00000248215, IL6, ACSF3, PLCL2, ANTXRL, PTCHD4, COIL, FGB, SMBD1P,
ULBP1, ENSG00000280061, ENSG00000279513, RNF32-DT, AL390254.1, ENSG00000214273, MIR8089, ASCL2, TRBV7-9, CNKSR2, ENSG00000260526, FAM187A, SPATA33, MTND2P15, RNA5SP111, KLRG2, AC005332.1, MIR211, RNU6-1230P, RNU6ATAC15P, LOC105371574, LINC01124, GNAZ, TTC13, AC099499.1,
MYO1A, RPL22P2, IGLV5-45, ENSG00000233806, AC016876.3, LMNB2, NMNAT1, ZNF623, SHISA6, NUBP2, P2RX5, JCAD, ENSG00000250857, AL513211.1, AC114808.2, CLUL1, HSPA12A-AS1, FJX1, CPT1B, CYP4A44P, WNT7A, TTLL1, CGNL1, ASPA, MTND6P2,
ZNF445, ENSG00000166104, ENSG00000248881, METTL14, RASAL2-AS1, ASB8, DRC9, ZC3H14, ENSG00000234872, EIF4H, NME7, AL050344.1, UBA6-DT, ENSG00000233792, AP001107.5, SCHIP1, ENSG00000230952, NAALADL2, IFI30, LOC101927468, RNU6-433P, CNST, BLOC1S2, NANS, PCOLCE-AS1,
MTA2, RBPMS-AS1, PLSCR5, PSMC3, SRP54, AC245140.2, MROH9, IKZF1, PTPRN2, ENSG00000270409, RPL36A, PGM5-AS1, SLC13A3, OVOL2, DKFZP434A062, DNAJB2, HNRNPH1P2, CP, AC011510.1, PRIM2, AL451048.1, LOC101927708, AC005837.4, LINC02642, ENSG00000250770,
ADGRG6, BPIFB1, RBM15, OCLN, AC068058.1, DENR, LOC124905258, ENSG00000283214, FYN, VEGFC, FAM50B, MT-CYB, CTSA, TBC1D10A, IL36R, RN7SL461P, LACC1, PARP15, RBFOX2, MIR101-1, MYO18B, PPP1R21, SCOC, ENSG00000259461, ABCF2P2,
RNU7-67P, ANPEP, AC092807.3, WFDC10A, DDHD2, ENSG00000261226, PRAG1, SIGLEC8, STING1, ENSG00000273933, AL161896.1, AVPI1, ENSG00000224237, OR5AC4P, ENSG00000257514, AC016229.2, ENSG00000227803, MBOAT2, ENSG00000223433, LOC124907760, ENSG00000279904, NLRP2, ENSG00000240704, ZNF75A, CHD1,
KLK9, AC084398.2, AC019211.1, EPCAM, PRPF3, PGBD2, MAK, CYRIA, YEATS2, TXLNA, MIR1299, AC018680.1, RBBP7, RNU6-1180P, RRAGC-DT, HDAC4-AS1, QSOX2, MEST, ENSG00000229505, ENSG00000235595, BX927359.1, SFRP4, GPBP1, SLC5A5, ENSG00000253516,
ETFRF1, LAIR1, FOXC2, GPER1, AC079336.3, ACVR1C, AC114401.1, ENSG00000204422, RNU6-1260P, ENSG00000231916, LOC100286962, KISS1R, STRBP, ENSG00000224311, ENSG00000235463, RNA5SP242, C10orf95-AS1, ZNF791, PIGQ, PALM2AKAP2, ENSG00000266283, RNU6-826P, RPS2P18, RNU4ATAC, OSGEPL1,
ALDH1A1, ENSG00000267779, MIR4752, FERMT1, VDAC1, SAMD11, MIR4256, WWC3, HDAC1P2, LINC01523, ENSG00000250339, COX6B2, INSL5, PPP1R15A, ENSG00000215881, LOC122526780, CCDC40, ENSG00000224584, PAQR8, MAG, RNA5SP182, DLX2, SNX24, NQO1, ZNF48
